Organism: Homo sapiens
Source: Alliance of Genome Resources disease annotations
Evidence codes: IAGP association of genotype and phenotype; IEA electronic annotation

Associated genes (1):
- IKBKB (inhibitor of nuclear factor kappa B kinase subunit beta): implicated via orthology, IEA based on Ikbkb (Mmu) | implicated, IAGP

Disease: immunodeficiency 15A
A combined T cell and B cell immunodeficiency characterized by immune dysregulation, combined T and B cell deficiency, inflammation, and epithelial defects that has material basis in heterozygous missense mutation in the IKBKB gene on chromosome 8p11.21.
Identifier: DOID:0111960
Synonyms: IMD15A
Parent terms: is a autosomal dominant disease; is a combined T cell and B cell immunodeficiency; is a IMMUNODEFICIENCY 15
